Organism: Homo sapiens
Source: Harmonizome dataset HPO Gene-Disease Associations
Set type: phenotype
Association: gene-phenotype associations by mapping disease genes to disease phenotypes
Measurement: association by data aggregation

Genes (148):
A2ML1 ABCA12 ABCC9 ABHD5 ACSL4 ADAMTS2 AGA AIP ALOX12B AMER1 AMMECR1 ANKRD11 ANTXR1 ARID1A ARID1B ATRX BAZ1B BDNF BRAF C12orf57 CAMTA1 CCDC8 CDC6 CDKL5 CDT1
CLIP2 COL11A1 CUL4B CUL7 CYP24A1 CYP4F22 DEAF1 ECM1 EDA EDA2R EDAR EDARADD EHMT1 ELN EPHX1 ERCC1 ERCC2 ERCC5 ERCC6 FBN1 FBXL4 FGD1 FOXC1 FOXG1 FUCA1
GATA1 GBA1 GLA GNS GTF2I GTF2IRD1 HDAC8 HGSNAT HRAS HSPG2 IDS IDUA IFT122 IFT43 IGF1R INSR IRF6 KANSL1 KAT6B KCNE5 KCNJ8 KIF11 KIFBP KRAS LIMK1
LIPN MBD5 MCOLN1 MECP2 MED12 MGAT2 MMP14 MMP2 MSX1 MYCN NAGA NEU1 NIPAL4 NRAS OBSL1 OCRL ORC1 ORC4 ORC6 PAX6 PHGDH PIGL PITX2 POMGNT1 PSAT1
PSMB8 PTDSS1 PTPN11 RAB3GAP1 RAB3GAP2 RAB40AL RAF1 RET RFC2 RIN2 RIT1 RNU4ATAC RPL11 RPL15 RPL26 RPL35A RPL5 RPS10 RPS17 RPS19 RPS24 RPS26 RPS29 RPS6KA3 RPS7
SCARF2 SH3PXD2B SHOC2 SMARCA2 SMARCA4 SMARCB1 SMARCE1 SMS SOS1 SOX11 SRD5A3 STRADA TBC1D24 TBL2 TCF4 TFAP2A TFAP2B TGM1 TRAF6 WDR19 WDR35 WT1 ZBTB20

Gene list: abnormality of lower lip
An abnormality of the lower lip. (Human Phenotype Ontology, HP_0000178)
Link: http://compbio.charite.de/hpoweb/showterm?id=HP:0000178
